# PMC3844930 F1

Organism: Homo sapiens
Source: Enrichr library PFOCR Pathways 2023
Set type: genes read from a pathway figure of a published paper
Resource: https://pfocr.wikipathways.org/

Genes (9):
BAX BNIP3 HDAC6 MFF MFN1 MFN2 NRF1 OPA1 RHEB

Study: PMC3844930
